Curated Gene Ontology annotations of one organism
Evidence codes: IMP mutant phenotype; ISS sequence or structural similarity

cutinase activity (molecular function, GO:0050525)
- pbc1 (Cutinase pbc1): enables, IMP PMID:12795380; enables, ISS

symbiont entry into host (biological process, GO:0044409)
- pbc1: involved in, IMP PMID:12795380

extracellular region (cellular component, GO:0005576)
- pbc1: located in, ISS

Organism: Pyrenopeziza brassicae
